Organism: Homo sapiens
Source: Harmonizome dataset KEGG Pathways
Set type: pathway
Association: protein-pathway associations from curated pathways
Measurement: association by literature curation

Genes (69):
- A2M (alpha-2-macroglobulin)
- BDKRB1 (bradykinin receptor B1)
- BDKRB2 (bradykinin receptor B2)
- C1QA (complement C1q A chain)
- C1QB (complement C1q B chain)
- C1QC (complement C1q C chain)
- C1R (complement C1r)
- C1S (complement C1s)
- C2 (complement C2)
- C3 (complement C3)
- C3AR1 (complement C3a receptor 1)
- C4A (complement C4A (Chido/Rodgers blood group))
- C4B (complement C4B (Chido/Rodgers blood group))
- C4BPA (complement component 4 binding protein alpha)
- C4BPB (complement component 4 binding protein beta)
- C5 (complement C5)
- C5AR1 (complement C5a receptor 1)
- C6 (complement C6)
- C7 (complement C7)
- C8A (complement C8 alpha chain)
- C8B (complement C8 beta chain)
- C8G (complement C8 gamma chain)
- C9 (complement C9)
- CD46 (CD46 molecule)
- CD55 (CD55 molecule (Cromer blood group))
- CD59 (CD59 molecule (CD59 blood group))
- CFB (complement factor B)
- CFD (complement factor D)
- CFH (complement factor H)
- CFI (complement factor I)
- CPB2 (carboxypeptidase B2)
- CR1 (complement C3b/C4b receptor 1 (Knops blood group))
- CR2 (complement C3d receptor 2)
- F10 (coagulation factor X)
- F11 (coagulation factor XI)
- F12 (coagulation factor XII)
- F13A1 (coagulation factor XIII A chain)
- F13B (coagulation factor XIII B chain)
- F2 (coagulation factor II, thrombin)
- F2R (coagulation factor II thrombin receptor)
- F3 (coagulation factor III, tissue factor)
- F5 (coagulation factor V)
- F7 (coagulation factor VII)
- F8 (coagulation factor VIII)
- F9 (coagulation factor IX)
- FGA (fibrinogen alpha chain)
- FGB (fibrinogen beta chain)
- FGG (fibrinogen gamma chain)
- KLKB1 (kallikrein B1)
- KNG1 (kininogen 1)
- MASP1 (MBL associated serine protease 1)
- MASP2 (MBL associated serine protease 2)
- MBL2 (mannose binding lectin 2)
- PLAT (plasminogen activator, tissue type)
- PLAU (plasminogen activator, urokinase)
- PLAUR (plasminogen activator, urokinase receptor)
- PLG (plasminogen)
- PROC (protein C, inactivator of coagulation factors Va and VIIIa)
- PROS1 (protein S)
- SERPINA1 (serpin family A member 1)
- SERPINA5 (serpin family A member 5)
- SERPINC1 (serpin family C member 1)
- SERPIND1 (serpin family D member 1)
- SERPINE1 (serpin family E member 1)
- SERPINF2 (serpin family F member 2)
- SERPING1 (serpin family G member 1)
- TFPI (tissue factor pathway inhibitor)
- THBD (thrombomodulin)
- VWF (von Willebrand factor)

Set: complement and coagulation cascades
Link: http://www.genome.jp/kegg/pathway/hsa/hsa04610.html
